# glycoprotein metabolic process (GO:0009100)

Organism: Danio rerio
Source: FishEnrichr library GO Biological Process GeneRIF Predicted zscore
Set type: genes predicted for the term from their co-expression with genes already linked to it

Genes (109):
- tgfb3 (transforming growth factor, beta 3)
- frem1b (Fras1 related extracellular matrix 1b)
- spry4 (sprouty homolog 4 (Drosophila))
- actc2 (actin, alpha, cardiac muscle 2)
- foxc1a (forkhead box C1a)
- ppp2r3a (protein phosphatase 2, regulatory subunit B'', alpha)
- mical2a (microtubule associated monooxygenase, calponin and LIM domain containing 2a)
- jam3b (junctional adhesion molecule 3b)
- notch1b (notch receptor 1b)
- egfl7 (EGF like domain multiple 7)
- eng (endoglin)
- efnb2b (ephrin B2b)
- lrrc39 (leucine rich repeat containing 39)
- rbm24a (RNA binding motif protein 24a)
- hspb7 (heat shock protein family B (small) member 7)
- ehd1b (EH domain containing 1b)
- myo1ea (myosin IEa)
- lamb1a (laminin subunit beta 1a)
- dysf (dysferlin, limb girdle muscular dystrophy 2B (autosomal recessive))
- gna12a (G protein subunit alpha 12a)
- ldb3a (LIM domain binding 3a)
- mcamb (melanoma cell adhesion molecule b)
- tpm4a (tropomyosin 4a)
- nppb (natriuretic peptide B)
- ism1 (isthmin 1)
- trpv4 (transient receptor potential cation channel, subfamily V, member 4)
- prdm5 (PR domain containing 5)
- msrb3 (methionine sulfoxide reductase B3)
- popdc2 (popeye domain cAMP effector 2)
- hspb11 (heat shock protein, alpha-crystallin-related, b11)
- foxc1b (forkhead box C1b)
- kdrl (kinase insert domain receptor like)
- tie1 (tyrosine kinase with immunoglobulin-like and EGF-like domains 1)
- mustn1b (musculoskeletal, embryonic nuclear protein 1b)
- fgfrl1a (fibroblast growth factor receptor like 1a)
- pard6gb (par-6 family cell polarity regulator gamma b)
- ltbp3 (latent transforming growth factor beta binding protein 3)
- actn2b (actinin, alpha 2b)
- ednraa (endothelin receptor type Aa)
- unc45b (unc-45 myosin chaperone B)
- hspg2 (heparan sulfate proteoglycan 2)
- ccdc80 (coiled-coil domain containing 80)
- plod1a (procollagen-lysine, 2-oxoglutarate 5-dioxygenase 1a)
- fbn3 (fibrillin 3)
- dusp6 (dual specificity phosphatase 6)
- tbx5a (T-box transcription factor 5a)
- cdh2 (cadherin 2, type 1, N-cadherin (neuronal))
- tnnt2a (troponin T type 2a (cardiac))
- kcnh6a (potassium voltage-gated channel subfamily H member 6a)
- macf1a (microtubule actin crosslinking factor 1a)
- mef2ca (myocyte enhancer factor 2ca)
- dll4 (delta like canonical Notch ligand 4)
- adgra2 (adhesion G protein-coupled receptor A2)
- myh10 (myosin, heavy chain 10, non-muscle)
- krt8 (keratin 8)
- bmp10 (bone morphogenetic protein 10)
- vgll4b (vestigial-like family member 4b)
- plxnb2a.1 (plexin b2a, tandem duplicate 1)
- il6st (interleukin 6 cytokine family signal transduce)
- mmp15b (matrix metallopeptidase 15b)
- kdr (kinase insert domain receptor (a type III receptor tyrosine kinase))
- nkx2-5 (NK2 homeobox 5)
- myo1cb (myosin Ic, paralog b)
- itga5 (integrin subunit alpha 5)
- hmcn2 (hemicentin 2)
- tgfb2 (transforming growth factor, beta 2)
- epas1b (endothelial PAS domain protein 1b)
- trim63a (tripartite motif containing 63a)
- gata5 (GATA binding protein 5)
- ahr2 (aryl hydrocarbon receptor 2)
- heg1 (heart development protein with EGF like domains 1)
- meis1b (Meis homeobox 1 b)
- avpr1aa (arginine vasopressin receptor 1Aa)
- msna (moesin a)
- vclb (vinculin b)
- myo18ab (myosin XVIIIA b)
- gas6 (growth arrest specific 6)
- spns2 (SPNS lysolipid transporter 2, sphingosine-1-phosphate)
- fermt2 (FERM domain containing kindlin 2)
- ephb4b (eph receptor B4b)
- popdc1 (popeye domain cAMP effector 1)
- cav1 (caveolin 1)
- hes1 (hes family bHLH transcription factor 1)
- amotl2a (angiomotin like 2a)
- nppa (natriuretic peptide A)
- tmem88a (transmembrane protein 88 a)
- wnt5b (wingless-type MMTV integration site family, member 5b)
- cdh5 (cadherin 5)
- aqp8a.1 (aquaporin 8a, tandem duplicate 1)
- igf2b (insulin like growth factor 2b)
- cemip2 (cell migration inducing hyaluronidase 2)
- rnf207b (ring finger protein 207b)
- inppl1a (inositol polyphosphate phosphatase like 1a)
- net1 (neuroepithelial cell transforming 1)
- tbx20 (T-box transcription factor 20)
- rock2a (rho-associated, coiled-coil containing protein kinase 2a)
- gata4 (GATA binding protein 4)
- gata6 (GATA binding protein 6)
- rhoua (ras homolog family member Ua)
- fgf3 (fibroblast growth factor 3)
- flt1 (fms related receptor tyrosine kinase 1)
- ephb4a (eph receptor B4a)
- klf6a (KLF transcription factor 6a)
- srgap2 (SLIT-ROBO Rho GTPase activating protein 2)
- dtnba (dystrobrevin, beta a)
- kank3 (KN motif and ankyrin repeat domains 3)
- cdon (cell adhesion associated, oncogene regulated)
- zeb1b (zinc finger E-box binding homeobox 1b)
- creb3l2 (cAMP responsive element binding protein 3 like 2)
